Organism: Homo sapiens
Source: Harmonizome dataset PFOCR Pathway Figure Associations 2024
Set type: pathway
Association: protein-pathway associations extracted from figures in published literature
Measurement: association by literature curation

Genes (12):
CAMK4, CREBBP, ELK1, EP300, GRB2, GTF2B, MAPK1, MAPK12, RAF1, RPS6KA1, SHC1, TBP

Gene set: PMC11082748__F4
Graphical representation of the CREB signaling pathway downregulated in the control group (see Figure 3A) (Pathway Figure Optical Character Recognition, )
Study: PMC11082748
Link: https://pfocr.wikipathways.org/figures/PMC11082748__F4.html
